# mitotic sister chromatid separation

Organism: Macaca mulatta
Source: Gene Ontology annotations
Aspect: biological process
Evidence codes: IBA biological aspect of ancestor; IEA electronic annotation

The process in which sister chromatids are physically detached from each other during mitosis.

Genes annotated directly (3):
- DIS3L2 (DIS3 like 3'-5' exoribonuclease 2): involved in, IEA
- TEX14 (testis expressed 14, intercellular bridge forming factor): involved in, IBA; IEA
- NCAPH2 (non-SMC condensin II complex subunit H2): involved in, IBA

Identifier: GO:0051306
Synonyms: mitotic sister chromatid resolution; sister chromatid separation during mitosis
Parent terms: is a chromosome separation; is a mitotic cell cycle process; part of mitotic sister chromatid segregation
